Organism: Mus musculus
Source: Gene Ontology annotations
Aspect: biological process
Evidence codes: IBA biological aspect of ancestor; IDA direct assay; IEA electronic annotation; IMP mutant phenotype; ISO sequence orthology

Genes annotated directly (6):
- Hnf1a (HNF1 homeobox A): involved in, IDA PMID:11269503; IEA; ISO
- Slc5a1 (solute carrier family 5 (sodium/glucose cotransporter), member 1): involved in, IMP PMID:22124465; IBA
- Ctns (cystinosis, nephropathic): involved in, ISO
- Slc5a4b (solute carrier family 5 (neutral amino acid transporters, system A), member 4b): involved in, IBA
- Slc5a2 (solute carrier family 5 (sodium/glucose cotransporter), member 2): involved in, IMP PMID:20616166; IBA
- Slc5a4a (solute carrier family 5, member 4a): involved in, IBA

GO term: renal D-glucose absorption
A renal system process in which D-glucose is taken up from the collecting ducts and proximal and distal loops of the nephron. In non-mammalian species, absorption may occur in related structures.
Identifier: GO:0035623
Synonyms: glucose reabsorption; nephron glucose absorption; renal glucose absorption
Parent terms: is a renal absorption; is a D-glucose transmembrane transport
